# Hydroxocobalamin

Organism: Homo sapiens
Source: Probes & Drugs

Targets (7):
- MTR (5-methyltetrahydrofolate-homocysteine methyltransferase): cofactor
- MMAA (metabolism of cobalamin associated A): other
- MMUT (methylmalonyl-CoA mutase): cofactor
- CUBN (cubilin): other
- MMACHC (metabolism of cobalamin associated C): other
- AMN (amnion associated transmembrane protein): other
- TCN1 (transcobalamin 1): other
